Relations of Saccharomyces cerevisiae MUS81 in curated interaction databases, through Pathway Commons

MUS81 interacts with ADH2 (IntAct/BioGRID) [PMID 11805837]; CCR4 (BioGRID) [PMID 29158339]; CCT8 (IntAct) [PMID 11805837]; CDC16 (IntAct/BioGRID) [PMID 11805837]; CHC1 (IntAct) [PMID 11805837]; FPR3 (IntAct/BioGRID) [PMID 11805837]; KRI1 (IntAct/BioGRID) [PMID 11805837]; LSM4 (IntAct/BioGRID) [PMID 10900456]; NHP2 (IntAct/BioGRID) [PMID 11805837]; NOP2 (IntAct/BioGRID) [PMID 11805837]; PAB1 (IntAct) [PMID 11805837]; PWP1 (IntAct/BioGRID) [PMID 11805837]; RAD53 (IntAct/BioGRID) [PMID 11805837]; RAD54 (IntAct/BioGRID) [PMID 10905349, 17327258, 19129197]; RPF2 (IntAct/BioGRID) [PMID 11805837]; SSA1 (IntAct) [PMID 19536198]; XRN1 (IntAct) [PMID 11805837].
MUS81 is affected by magnesium(2+) (IntAct) [PMID 14681455].